Organism: Homo sapiens
Source: ChEA3 tissue library, liver
Content: genes co-expressed with the factor in samples of this tissue

Co-expressed genes (300):
PRAMEF34P, LINC03041, SLC16A9, PRAMEF14, SLC15A5, RPS29P28, IL17D, IL21, UMODL1, HRNR, TFIP11, MTND3P16, PRAMEF7, REREP2Y, RPL12P23, DLL1, PIWIL1, RP11-84O12.3, TRAJ52, PRAMEF32P, MTND3P17, HNRNPA1P21, CCL25, RP11-529A4.16, SFMBT2,
COL22A1, AP001342.1, PTH2R, RP11-107G24.3, RP13-177J6.3, RP11-432M8.9, GHRH, IGLV3-1, ZHX1, TRAJ38, RP11-46D6.4, AC013444.1, GSTA4, KLHL29, GU182353.1, TMEM202, CYP21A2, LKAAEAR1, TRAV25, SLC9A3, UBD, FH, TRAJ18, RP11-49G2.4, AC002314.4,
CIDEA, IL20, RPSAP33, STRC, TRBV1, AC096582.8, ARMH2, SOCS2P2, CBX8, FAM43A, NRN1, UNC13B, CH17-78J1.1, SFRP2, RP11-536C10.5, KNDC1, ZMYND15, TMEM179, SLC22A17, ARPP21, PRODH, PAEP, PLA2G2A, CNTFR, TRBV10-2,
RP11-296L22.7, LRRC26, MYH4, PTGER1, UBTFL5, C9orf57, RND1, EPB41L1, AC092580.2, CYP21A1P, PRAMEF8, DDX39BP1, CFAP90, TNRC6C, PRAMEF4, PFN1P11, CTLA4, CYP2T1P, GRAMD4, TCERG1L, CDY2A, RPA2P3, SDS, RP11-736N17.9, TLX2,
ERICH5, RP11-22N12.2, ALDH1A1, MZB1, PPY2P, RP11-550A9.1, PTGFR, HSPB6, DEFB132, PLEKHF2, CATIP, BPY2, BPY2B, BPY2C, SMC1B, TYMP, SLC33A2, TAS1R3, SLC22A31, OR2L2, RP11-373N24.2, IRF4, MTCO2P30, BST2, EFNA1,
SLC17A9, ANO8, SLC49A3, GPT, TNFRSF25, MRGPRD, GMNN, CTHRC1P1, NQO2, CPNE3, CLRN2, MOS, ZFYVE19, AC110620.1, HLA-DRA, GDA, H2BC2P, GBP2, RP1-90J4.3, MROH6, CCNL2, UBTFL7, AC009892.9, BTNL9, RAB40B,
LIMK2, ICOS, GABRD, TRAF2, NANOGP7, TMEM163, OR7M1P, PAX2, CYP7A1, RP11-98F19.1, TLE6, SPTBN4, RPS23P10, OSBPL9, CALY, AL050303.12, CRCP, HLA-DMA, ALG1L1P, TRAJ5, BRSK2, PRAMEF12, HPGD, RPL26P20, BRDTP1,
SLC25A38, RP11-736N17.11, SLC22A23, CCNE2, TRAV12-3, MAPK11, PTP4A3, AP000438.4, ATAD2, AC019185.3, SOX1, BAAT, CICP1, CASTOR3P, GLI4, ASB9, PRAMEF26, CXCL9, SYT5, ASS1, ZDHHC11B, PCNT, ACKR3, RP11-666A1.4, SLC27A3,
PTGDS, GLP1R, FES, RDH10, SERHL2, PGBD5, C8G, SIK2, TRAV22, TRAJ24, TRAJ41, IGHV3-65, TAFA5, PPY, TRAJ20, ZNF7, UQCRB, ASPHD1, SLC35E1P1, LRRC14, RP11-81H14.4, PDE4B, TRIM55, RP11-107P7.1, LL0YNC03-29C1.1,
U82670.9, CDH9, RP13-619I2.2, MIOX, TTYH2, TRAJ2, SPTSSA, SOX14, KL, OR4A6P, IFI30, GNB5, GBP5, URB1, DXO, IFI27, CRACR2B, FBP1, RPS6P21, CNFN, RSL24D1P5, RP11-432M8.11, MTND6P2, ILRUN, PLVAP,
SLC16A14, SLC25A25, NRG2, MTCO2P5, SLC16A1P1, RP11-299H22.3, RP11-249L21.4, RP11-166N6.1, RP11-321E2.13, VN1R11P, DERL1, DUSP23, AC005488.11, SCART1, ABLIM2, IGLV3-12, FAM111B, SLC10A6, CD99L2, RP11-22B23.2, LCN10, SLC5A4, RP11-425D10.1, C5AR2, RP11-551G24.3,
CKMT2, CRIP3, CIMAP1B, RP11-745I13.1, USP35, EGFEM1P, RP11-670E13.3, OR2I1, SDC2, KMT2B, PYDC1, CTB-25J19.1, EMC2, UTS2, DIP2C-AS1, RP11-255H23.5, ZNF251, ANKRD60, CPQ, NDUFB7, UBL5P4, CTD-2318O12.1, TRAJ30, NDP, PRKACA

Transcription factor: NKX1-1 (NK1 homeobox 1)
